Organism: Aspergillus nidulans FGSC A4
Source: Gene Ontology annotations
Aspect: molecular function
Evidence codes: IBA biological aspect of ancestor; IEA electronic annotation

Genes annotated directly (1):
- idi1: enables, IBA; IEA

GO term: isopentenyl-diphosphate delta-isomerase activity
Catalysis of the reaction: isopentenyl diphosphate = dimethylallyl diphosphate.
Identifier: GO:0004452
Synonyms: isopentenyl-diphosphate D-isomerase activity
Parent terms: is a intramolecular oxidoreductase activity, transposing C=C bonds
